MP_ABSENT_SPERM_MITOCHONDRIAL_SHEATH
Mus musculus, MSigDB 2026.2.Mm, Mammalian Phenotype Ontology

absence of the tightly packed helical sheath of ATP-producing mitochondria, normally found in the midpiece of the sperm flagellum

Exact source: MP:0009833

Members (17):
- Actl7b (actin-like 7b)
- Agbl5 (ATP/GTP binding protein-like 5)
- Agfg1 (ArfGAP with FG repeats 1)
- Ccdc188 (coiled-coil domain containing 188)
- Ccnyl1 (cyclin Y-like 1)
- Dnah2 (dynein, axonemal, heavy chain 2)
- Dpy19l2 (dpy-19 like 2)
- Fam50b (family with sequence similarity 50, member B)
- Golga2 (golgin A2)
- Henmt1 (HEN1 methyltransferase homolog 1 (Arabidopsis))
- Katnal2 (katanin p60 subunit A-like 2)
- Mfsd14a
- Osbp2 (oxysterol binding protein 2)
- Ppp1cc (protein phosphatase 1 catalytic subunit gamma)
- Prss50 (serine protease 50)
- Slc9a8 (solute carrier family 9 (sodium/hydrogen exchanger), member 8)
- Spata6 (spermatogenesis associated 6)
